regulation of microtubule depolymerization
Homo sapiens, Gene Ontology annotations

Any process that modulates the frequency, rate or extent of microtubule depolymerization.

Identifier: GO:0031114
Synonyms: regulation of microtubule disassembly
Parent terms: is a regulation of microtubule polymerization or depolymerization; is a regulation of protein depolymerization; is a regulation of supramolecular fiber organization
Regulates: regulates microtubule depolymerization
Child terms with annotated genes: negative regulation of microtubule depolymerization (25); positive regulation of microtubule depolymerization (5)
Aspect: biological process
Evidence codes: IBA biological aspect of ancestor; IMP mutant phenotype

Genes annotated directly (4):
- KIF21A (kinesin family member 21A): involved in, IMP PMID:24120883
- MAP1A (microtubule associated protein 1A): involved in, IBA
- MAP1B (microtubule associated protein 1B): involved in, IBA
- MAP1S (microtubule associated protein 1S): involved in, IBA

Further genes annotated to more specific terms (27):
ARHGEF2, APC2, FGF13, ATXN7, AURKB, SPAST, TRIM54, GAS2L1, CIB1, TTBK2, APC, HDAC6, HDGFL3, TAOK1, CLASP1, CAMSAP2, KATNB1, STMN2, NAV3, TPX2, BMERB1, CKAP2, TRPV4, MID1IP1, CLASP2,
SPEF1, GAS2L2
